MYC_A549_hg19_1 (part 2 of 2)
Homo sapiens, Harmonizome dataset ENCODE Transcription Factor Binding Site Profiles

Set type: transcription factor binding site profile
Association: gene-transcription factor binding site profile associations by binding of transcription factor near transcription start site of gene in cell line
Measurement: transcription factor DNA-binding by ChIP-seq

Genes, continued:
GPC6 SNAI3 MOCS3 DCAF4 FZD9 ANKRD17 NDUFA11 TCF25 B4GALT5 ZNF565 ZCWPW1 KLF7 P3H1 TMEM179B SLC22A4 RPL27 SNORD77 SLC25A37 C11orf68 EIF4G3 ABCA17P NOC4L SQSTM1 COX5A ANKMY2
CFAP57 ZNF195 ABHD14A FAM3C NDUFV2 TRIM33 POMT2 NUDT6 USPL1 LOC100507557 PCF11 RPS19 INTS1 SUPV3L1 OTUD4 PRORP SURF4 FOXRED2 RFX2 SOX12 ZBTB49 NXT1 ZFP1 MORF4L2 ATP13A1
NHLRC3 HPD MKRN2 SNORD101 FAHD1 IMPDH2 CLNS1A ABTB1 UBE2S USP9X MSTO2P TAF1C YTHDF2 ATF1 YKT6 MUC5B RNF170 RGS10 TNFSF9 TOB2 DDX51 ADCK5 STX2 EIF2B4 SPHK1
MRPL32 DYRK1A PEX3 MRPL28 CCT6A3P POLR3A RAD1 HENMT1 TSPAN17 MTHFD1 LOC728730 DTD1 TMEM63B NOP10 NOP2 AEN ENO1-AS1 ABCB8 PRKAR1B SH3GLB2 PATZ1 ZBED4 P3H4 TRUB2 REEP5
INPP5B ARL5A CTDSP1 NOP56 LY6E NKRF DEPTOR SLBP APEH RPL18A MIR17HG UBE2G1 ULK2 ARHGAP11A MBTD1 BOP1 GJC1 NMT1 MAST1 GABPB1-IT1 SNORA52 EPB41 ZZZ3 PPP1R3E VRK2
UQCR11 TP53 HSP90AB1 CD320 CLDN7 PMM1 ABRAXAS2 BANF1 MMS19 GABRA5 GTPBP4 RSBN1L CAMK1D MARVELD2 LOC728743 NFYB B3GAT2 RHEB AK7 TAGLN2 DUS1L DCAF1 CCT5 MCIDAS MAPKAPK5
ZNF121 SLC38A2 SIRAL2 AKR1A1 RALY ALKBH4 TIPARP-AS1 MIR760 PDE8A COIL CIRBP TLE1 PAN3 LRRC34 RPL15 MIR3684 PHF21A MAPK4 ENTPD6 NCOA3 CCDC148 GCN1 MRPL24 PKM SORD
MNT HIPK3 WDR3 PPM1H FAM234A TMED1 CSTF2 MRPS35 TNFRSF10B NOTCH2NLA AP4M1 SDHAP3 AGPS SUSD6 CISD1 NUDCD2 ABCE1 AGRN FUT8 PRPF19 ERCC1 ATF5 SNORD46 BRWD1 RANBP2
MAZ C4orf46 FSTL3 ARL3 CTU1 SPAST ZC3H10 TSACC COL4A6 ZNF629 ZNF815P MIR3613 ACTMAP RPL6 BCL11B G6PC3 PAPSS1 HNRNPAB ZNF354A ASAP1 METTL1 ASPNAT SLC29A2 ARL8B LCOR
IFRD2 LINC00339 DDX10 NEURL2 USH1G POM121 POLR2J4 ZNF34 LOC339874 ABCF3 NAP1L4 UTP20 C19orf53 KDM1A PSMA7 PBLD SLC7A5P2 ZNF33B L3HYPDH COQ4 ACCS FAM53A RPL21P28 RAB24 FAM161A
NEK6 ATP6V0A1 PHLDA2 GNAZ POLR3D TMBIM1 LOC145783 BMPR1B MBOAT7 TPK1 PSME3 LRATD2 MIR92B ZNRF2P1 IGF1R ZNF646 HIRA PAIP2 SENP6 NSMCE1 PDE3B ZNF326 HEBP2 SYN1 PCNP
DDB1 FEM1C DNPH1 ISCA1 ACACA SNRPA CHST12 NLE1 SSB AVPI1 CHRAC1 ZP3 NUS1 PHLDA1 PALD1 POLD2 STK10 SPRYD4 SLC25A32 SYNCRIP DANCR CEP126 POLR2I SRSF9 SLC36A4
TBC1D9B MPP3 TADA2B ZNF581 MTG1 ESD PCBD2 FBXL13 TUBB2A EIF6 HYOU1 GNG12 MACROH2A1 VPS28 PRR5-ARHGAP8 PHYKPL UBE2E3 PHF5A FAM24B TRMT6 CLN8 TGFBR2 GOT2 POLR3F CUL4A
SIAH2 RPL23AP82 SNHG9 MAPK1IP1L NSUN2 GPR157 LOC646903 CCAR2 LMNTD2 ACO2 POLE3 SPSB2 DYNC2I2 RIOX2 MAST2 LOC256880 HMGA1 POLR1A MGST1 IQCK LOC286190 TMEM43 UBE2D2 MRPL12 RPL26
NAA10 PROSER1 PRADC1 MCM2 CS BUB1B TMEM62 POLR1C OSGEP QTRT1 YWHAH-AS1 NABP1 PPP1R13L FADS3 PMPCA EIF3M DOT1L MIR200C CACNB3 CEBPB DDX55 SRGAP1 CD58 PI4K2B PDIA4
ZNF593 ODAD1 PER3 MIR554 RAB34 METTL23 TXLNGY RPL14 MVK GMEB1 MIR3621 MEST TP53I3 BYSL GMPS RIOX1 NDUFS5 COG4 MRPL14 HNRNPA1P10 KLHL18 NDUFAF6 MAT2A FOXK1 SUCLA2
LRRC71 NEK3 MBTPS2 CLBA1 LIPT1 MIR3134 PISD HMBS FLJ44511 RCL1 ACOT7 DYNLT4 RNF166 FAM24B-CUZD1 NUP153 POLR2H NUTF2 URB2 LONP1 BLCAP WDR18 PKD1 B3GNT4 SURF6 MPG
ZNF587 DHX37 GALNT14 PFN1 RILP CD24 HPS6 VWA8 FNDC1 AMD1 VDAC2 KLHL15 NOB1 DZIP1L MORC3 AP3S1 LOH12CR2 KLF4 PPP1R27 TOP3B PTGR3 LTAP1 LRRC59 SLC6A6 JPX
SREBF2 SETD5 FSAF1 PPP2R2A DKC1 ABHD18 ECI1 PRMT3 CA12 ZMAT1 ZKSCAN2 EXOC3L1 XPO6 SLC25A43 IL6 PCDHA3 AKAP9 MRPL17 OSGIN1 CNTNAP1 PTGES3 CISD3 UBQLN4 RABL2B WDHD1
SNORD16 DHX33 ZC3HAV1L ADNP ZNF837 INO80E MYCL LAMC3 SLC25A5-AS1 CCDC61 ZBTB37 EFHD2 LLGL1 MIR320A HMGN4 THOC2 ZNF598 ELK1 ZCCHC3 YWHAE C1orf216 EIF2B5 SCARB2 CTSF TSR1
PHTF2 SCARNA2 KPNA4 PLK1 C1orf198 ZC3H8 LPXN RRP7A TBC1D2 AXIN1 CAHM ANAPC5 PSMB2 MELTF ABHD8 LAMB1 OGFOD3 TRPM7 ACTR3 TAB1 SLC37A4 CEP83 MBD3 EYA3 C15orf61
WARS2 CMTR2 TSNAX ZHX2 RCC2 SRD5A1 ANKRD36 RPS24 AKAP1 DDX56 GRK3 CREBBP MIR4492 CRYBB2P1 TGIF2 SEC11A MAX UCHL5 SNAP47 ZNF398 INTS7 MET MRPL44 ZFAS1 GALNT2
GSE1 CBX8 MED20 MEIS2 PHF1 MIR4716 KCNQ1OT1 PI4KB NCAPD3 DGKG IMP4 FGD6 KHDC1 CTCF WTAP USP6NL TEAD4 CENPT LRRC40 RBM38 VPS36 HTRA2 NFIL3 CYREN TBC1D12
MIR212 MYO19 DPM1 LACC1 SLC39A8 FOSL1 NBEAL2 SZRD1 ZNF485 ANKAR ARRB2 DNAJC5B FOXK2 RIF1 RPS7 YRDC RABEPK TMEM141 ADK SNURF KDM7A HERPUD1 SNORD61 SMC6 DDX11L2
NOPCHAP1 SLC39A14 MC1R ERAP1 WDR26 ZNF771 ANAPC13 POLR2L JMY NDUFAF4 PLEKHG3 NUP35 ITPR1 ASPSCR1 SYT7 GTF3A EIF1AD CAMKK1 MTHFD2 BKGD CMTM3 ZSWIM6 ARL2-SNX15 LOC647323 SCMH1
MIPEP GNA11 MZT2B MLEC MTA1 GLRX2 MORF4L1 RAI14 SNX8 CCNL2 TVP23B BTBD6 RAB4A WEE1 NME3 MIR3188 ZNF341 CSPP1 DNAAF5 HMGN1 RIDA FRAT2 LAMTOR2 LRRC37A3 NECAP2
NDRG1 CDCA7 LOC100630918 PDCL3 TBCE MAP4K4 BIRC3 KMT2E ERCC5 TADA1 UXT C21orf58 PHF7 RCOR3 MAPK6 PDIK1L MYBBP1A SCARNA16 ZBTB33 NME4 ZNF76 MIR762 ATAD2B DNAJC30 HAUS3
RPL17-C18orf32 CLCC1 UTP4 CENPP FBF1 RHOG ZFAND5 ABITRAM TBX2 SGMS2 ANKRD37 JARID2 SHLD2 SRPK2 SNORD2 CEP192 SNRPD1 SMG7-AS1 RPL37A LYRM4 PFKP ANKRD20A4P NAA38 HNRNPH1 HNRNPH3
APOLD1 PARL MRPL34 ELP2 PURB CFL1P1 TRIP6 PPID WWC3 TXNDC11 HTR5A RPP25 SLC66A3 SRSF1 CPSF1 SNORD50B NAPEPLD C19orf48P HPSE MRPL52 PCNX4 BRD7 STEAP1 GTPBP2 MACROD1
KCNQ5 NDUFA10 RPL32P3 LKAAEAR1 FBXW2 ILK MYBL1 MAP4K1 TNS2 PYGL KLLN U2AF2 WDR12 XPO1 SASH1 EBNA1BP2 PSMG3 CANX FN3K MAD2L1BP CHRNA5 BICDL1 IFT25 MGAT1 CHCHD4
C15orf40 NHS MIR425 TRAF4 MMAA AIFM2 ICAM1 ATP8B2 CPEB1 KMT2C ARPC5L SLC29A3 TAF1D MRNIP BPTF ABHD5 ECE2 SNX14 AGPAT5 ASS1 DHRS12 AKAP10 EDRF1 CHTOP CPEB4
PRR34 POLR1E NPAS2 CRCP ZNF408 SCD ARMC5 TRMT61B KCTD20 IL17D NCOA5 CDKL1 POLR3E ALDH3B1 ZNF791 TMEM17 ERMARD B4GALT3 PAK1IP1 GID8 MIR3913-2 MIR3190 CDIP1 ITPRIPL2 SLC12A6
NPTXR KCTD15 LOC399815 MCEE TUBA4A SNORD28 TMEM60 ANKRD28 MRPS31 KAT6B CDON B3GALT6 UXS1 SURF2 GYG1 MGC45800 ATG5 FANCI GALNT7 MRPS6 COPS7A E2F5 GORASP2 RPS6 ATPSCKMT
SEC61A1 PHF13 HINT1 ANKRD11 MFHAS1 USP3 ARHGEF39 TRMT5 SPPL2B ZFYVE21 ITGB1BP1 SLC39A1 PDCD6 CCDC71L DR1 PUS7 PEMT TNFRSF21 DIAPH2 UBXN8 IGF2BP1 CHKB FANCC SLC2A8 HCG11
GET4 NUP98 PER2 ARL6IP6 CLYBL EBAG9 TRAF3 ZC3H12C TGFB1 ALG8 PTPN18 EYA4 NTMT1 DBIL5P C9orf163 ARF6 PALS2 KLHL35 MTUS1 NDUFV1 SETD2 USP42 ZNF425 ZFY PRDM10-DT
UBE2M PIM3 LOC100507634 CGAS PHF14 RNF138 SPACDR ELL3 ZNF644 MEA1 SNORA21 TPRA1 NR1D2 SLC30A5 SNORA80B MIR3178 MIR3913-1 CCDC121 TBX6 ZBTB47 POU2F1 GGA1 RWDD2B SYNGR2 POLE4
SLC7A5 BSDC1 CHCHD10 MTIF2 LRIG3 SNHG20 MEMO1 TRMT61A KBTBD13 DDX1 FASTKD4 PIEZO1 AFDN SNORD105 MIR191 SOD2 TMEM201 CEP68 PBDC1 PLEKHJ1 SNORD44 SLC39A10 ST6GALNAC6 CENPM GCSH
EXD1 IMMT TOMM34 NOL8 UGDH SLC5A11 REV1 PUS1 DRAM1 KCNH4 C1orf53 BTF3 MTARC1 RNPS1 ZNF497 MIR3912 TBC1D22A LY6E-DT PMS2 PIERCE1 GMEB2 RPL35A PELP1 EIF3D PLOD1
MGST3 MRRF MED26 URB1-DT ZNF292 CELSR3 TXNDC15 EXOSC6 PEBP1 KLC2 TUBA1C NKAIN1 PIK3R2 LOC100289561 TFAP4 WDR82 BNIP3 NDUFB10 BNIP1 CENPV HNRNPL HNRNPU THBD CCM2 SMC3
WDR89 DEK FAM86EP CRTAP RMND1 SLC25A16 SLC35F2 BEAN1 EEF1A1 DUSP7 LOC643339 GATD1 RPL8 IER5L PPT1 TBCB LMNB2 PYCR1 SNORA24 CCNT2 KEAP1 AK4 SNORD33 SACK1G RASAL2
SOCS1 YBX3 FBXW7 ZSCAN2 EP400 SP4 SNAI2 CAMLG ULK3 MIR4449 SLC16A1 LIG4 NMB SLC6A15 MLH3 CEP19 JMJD4 CPNE1 MRPS26 PPP1R21 KATNA1 RPL22 ZNF664 DGKH EXD3
MIDN MYO9B MAPKBP1 EIF2S3 BATF3 SNORA13 COG8 FOSL2 ACTB TMEM250 RPL10 TLE6 LRFN4 NOL10 LAGE3 SNORD12B NLN AASDH MCM4 FNTA PGK1 SOCS4 DPH2 MTRES1 NEIL2
DIABLO RAD54L MBP FAM227B SPART-AS1 VPS9D1 PPP2R3B POR RBM14-RBM4 ATP1B3 HACD1 EIF3G DNAJA1 PTMA SPTY2D1 SUDS3 RNF4 LRRC47 CUX1 NANOS1 CCDC86 SNORD76 MICALL1 EMC1 ALG2
CHD1 TCFL5 DEPDC1B LARP1B EARS2 PAXX DEUP1 MRPL45P2 PRR14L RBMX MRM1 TTYH3 USP4 BORA METTL8 SNRPD3 SOCS2 R3HDM1 CFAP20 ARL2 SMARCC2 SETD9 CAPRIN2 SNORA7A FAM124A
SNORA70 ST3GAL3 VWA2 KIAA1958 TERT MCRIP2 UTP3 SMIM20 ATP5MK STAG3L2 RAD51L3-RFFL RRM2 EIF3E LRRC8B LOC100506469 NUDT19 GAL SRSF4 PARP1 DDX42 GRK5 FOXP4 ANP32B ZNFX1 DIP2C
SMPD4 DNAJC9 GPN3 NCOR2 MAP2K7 XRCC2 MIEF1 TRMT10A TLCD3A BIRC6 LOC283922 KDM5A HSPE1-MOB4 SRSF8 TAF4B SNORD45C RAD23B TAF12 LOC100131564 WDR45B EMD SNHG11 THEM6 MAGI2-AS3 GPN1
HSPD1 GCLM TRAF7 TUBB6 WDR43 C5orf15 HDDC2 RPUSD4 ING2 MARS2 DHX29 HMOX2 ADAT2 SHLD1 LTO1 TSNAX-DISC1 ATXN10 ENO1 ENOPH1 BLOC1S3 RUBCN PRPSAP1 CERS2 UTP18 TESMIN
ZBTB7A NOL4L LIMK2 SIM2 GNPDA1 LRP6 GOLGA3 RITA1 CACNA1H ADRM1 DERA AP3D1 TMEM117 CCNE2 ADGRE5 DAZAP1 SNORA6 TSPAN3 HNRNPA2B1 MAN1B1 PDXK PHIP TMEM50B FAM221A MEF2A
APEX1 DPP7 IGHMBP2 TYRO3 SON CYB561 RGCC FBXW8 RCOR1 MSC RAD17 DNAAF2 YBX1 PIK3IP1 TCTN1 CCDC9 CNOT12 C1orf174 BLOC1S6 RELA EIF4B PILRB NRARP ELL C19orf33
SKIDA1 HNRNPK ZNF843 MAGI1 PSME4 RALGDS RHOD CHTF18 UCHL1 WWP2 FUT2BP NIP7 OSER1 NAGLU PTPN23 CAMKMT CPLANE2 PABPC1 ATP5MF DNAJC19 CIAO2B GPX1 ZNF674 PRPF40A NUP42
MIR193B ATL3 CRBN UTP25 SURF1 DCPS NKD2 SEZ6L2 UCKL1 SNRPE IGF2BP3 LIG3 TGFB2 TOR1B ITPR3 SACK1H ZNF263 HBQ1 ANKLE2 ANKIB1 EPOR GTF3C3 MAP4K5 SFT2D3 ATXN7L2
IARS1 ABL1 TGS1 TMEM69 ADIRF SPRED1 ARHGDIA LOC100131691 NCBP2 ZNF81 TNPO2 DERL3 GPAT4 ALCAM COLGALT1 AGFG1 RAD50 SMYD2 TFDP1 DBF4 PSPH MEX3C AKT2 POLI LOC100288181
MIR3649 RRP1B EME1 RBAK-RBAKDN GNB4 ESF1 IL4I1 TRIM8 PIN4 C1orf122 CTXN1 CTSC PMS2P1 SNORD95 MXD1 HPCAL1 GNL2 LRRC42 RFT1 GGA3 EEF2 MFSD11 SQLE NRF1 CNOT8
BRIX1 EZH2 YWHAH ERCC6L RPAIN DPH7 AATF MTX1 DDX11 RPL23 PAICS RNF151 PRRG1 CCDC88A OTOP2 ATP7A DDX41 COX20 NUP50 EEF2KMT CHTF8 ZFYVE9 POFUT1 SLC25A6 TOMM5
AGAP11 TMEM102 NME1 SKIL PIM2 AZIN1 EIF2D TRA2B CALM2 CLK2 ZNF664-RFLNA OS9 NAP1L1 RPL39 AP4B1 RHOBTB3 RANBP1 PABPC4 HIGD2A RNF130 TBC1D25 DDI2 TMEM97 DNM1L HEATR6
ANKRA2 ATR ATP5MF-PTCD1 STEAP3 CXXC4 GRB14 PIGY TRIP13 PLCG1 NARS2 TTC21B CIMAP1B ZNF746 ANKS3 NCOA7 BAG2 RGS19 RPL37 FABP5 ST3GAL1 BCL7C PKP4 PHF10 NUDT4 KPNA3
DAGLB THRAP3 RLIG1 UBE2Q1 LOC100505549 GATAD2A TBC1D24 NME7 LOC100132891 MDN1 EXOSC8 VAPB PTP4A2 SEH1L UBP1 CDC25A MRPS17 CFAP68 AIRIM HNRNPA3 PSMD11 NPAT BUD23 LOC439994 BRCA2
CD99L2 LPIN1 BAP1 TTC19 BCOR PIK3R1 PSMB3 RCOR2 QTGAL CEMP1 MFAP3L KAT6A PCOLCE2 ETFDH INO80C HOXD8 NSA2 SNORD54 WWC2 PXMP2 HAUS8 NUMBL PUM1 H2AZ1 BAIAP2L1
CSTF3 STAG2 SETD7 MYO1D RFX3 UBE2L6 CAMKK2 FJX1 TIMCC SLC38A1 STXBP2 AHCTF1 SCRIB DHRS4-AS1 SPATA24 RPGRIP1L MIR3651 PPAT MRPL20 CDK5R1 FAM133B TCF7L2 ACTL6A HNRNPF RPS16
FAM120A PARK7 SPG7 RPL41 IMPA2 TENT4B PRDM4 SNAPC4 NEK9 UBA6 SGTB TSN WDR35 LDLR HEXD GDI2 C10orf95 ZNF84 REXO1 FAM216A SF3A2 COQ8A AAMDC PDIA5 KLHDC2
MSL3 SNORD55 RNF19B CACUL1 TTC27 ZNF395 SND1 JUND NFAT5 NOP14 ZNF236 SNX17 MIRLET7I HPS1 RPGR DNMBP RELL1 SRPK1 KCNN4 GAR1 REPIN1 FAM120AOS HAGHL CBFB SFPQ
FKBP10 ELAVL3 TEDC1 RPS3A ZSCAN25 TFB2M TP53BP2 YJU2 NMT2 ABCA15P E2F3 NR2C1 ZNF165 ARID1A ACTN3 PGM2L1 MIRLET7BHG SRP68 PGRMC2 NUDT16 SCARB1 CENPF PRMT5 WRNIP1 ELN
SRM FASN ASCL2 S1PR2 CHRM1 SNHG5 RPS12 BICD1 DECR2 HSF1 GEMIN4 MAP4K3 SPIN1 RPUSD2 ARHGEF17 ATF4 NDUFAF5 GNPAT MALT1 LIN54 PPP3R1 GPBP1L1 GTF3C4 AMFR OSTM1
RPL36 FBXO5 EIF4ENIF1 SMG7 SF3B3 BCAS4 MRPL39 TRMT10C NAMPT TMED10 TSTD2 ABCB6 PNO1 MREG GRK4 SMARCC1 DMAC1 SNORA78 NSMAF SEC24B-AS1 CARNMT1 RCBTB1 ANKRD20A5P C8orf33 MINDY4
KHDRBS1 POLR1F C17orf58 SAR1B SLF2 AP3M1 TUBA1B USP14 SNORD43 STK11 ADCK1 SALL2 GFM2 MRPS2 PPDPF ABHD17B TOR4A RPAP2 EMG1 HES1 SYNM TNIP2 RMRP ENOSF1 CCT3
MIR132 H6PD DALRD3 ATP7B TIMM13 RO60 SUV39H2 GABPB1 VPS26C RNF213 FGGY MRPL43 SNHG4 PITPNM1 KIF27 RANGAP1 SLC35F5 DEF8 MIR3960 TIAL1 TMEM65 EEF1B2 TXLNG HYMAI INKA1
PCBP1-AS1 DDX18 BCL9L TWNK MRPS33 CAMTA1 PLCB4 PDF PRKX QRFP PCMTD1 ALDH3A2 ZBTB11 TMEM164 U2AF1 SLC67A1-AS USP45 MINDY2 GPHN RBM18 PAXBP1 ZC3H7B VPS18 CCND3 BCRP2
WNT7B ECI2 IZUMO4 ANXA4 GCFC2 PRICKLE3 RBM10 ARMC10 TRAPPC4 ZNF696 LIMD1 RHOV SMAD5 RBM15B FTX PINX1 ELOA GLUD1 GPRC5B EIF4H MFSD8 NAT10 DNLZ GLTPD2 TBCA
TACC3 C9orf85 IRAK1 ALKBH2 USP10 INTS15 ZBTB40 LOC100289230 CMPK1 SHROOM1 CDKN2D PTPRF PPTC7 RPL18 CDC42BPG ERLIN1 NOTUM CAPRIN1 UMPS LINC00473 RAP1GDS1 TRIB1 CNNM4 SIRT1 ATP5MC2
CCDC40 HACL2 DCLRE1B FYTTD1 PRR19 PBRM1 CRYM SUMF1 KLF10 TCEANC MLLT10 CDCA4 PAQR3 MCM8 MLLT1 PSMB10 ALKBH7 ASPHD1 PITRM1 MIR4519 PLEKHG4 SUMF2 ARRDC2 KDM3A KAT2A
MZT1 SMARCD1 DUSP28 ERCC8 ZNF417 CCDC126 CDC42EP3 MTF2 CCDC124 MEAF6 TMA16 C4orf36 CASP2 SAYSD1 FADS1 DRC10 NUP155 TARBP1 LNX2 RNF38 DUS2 XYLB TMEM132A GTF2H1 LOC100507501
MAK16 SUMO3 LARS1 MAPK1 COPS7B FAM47E STMP1 DISC1 ASCC1 XRCC3 CFAP97 DDX31 FOXJ3 SAP30 ANKRD19P SNORA14B NT5DC2 PRDX4 PDGFD NFE2L2 KANSL3 VPS37C ASCC3 GPD2 TBX20
LYRM1 DGAT1 BAZ1A RAD51D AHI1-DT MARVELD1 NACA TMEM123 NCR3LG1 STK25 RTN4RL2 DENND5A KBTBD3 ACVR1B DUSP2 RPTOR EPRS1 ACSS1 PSMD9 ARL4A CHD9 TNFRSF10A SLC25A40 PARP9 SRRM1
DYRK2 INKA2 ZDHHC14 ZBTB2 JOSD2 ELOVL6 LOC93622 ZNF3 CTBP2 AKR1C2 SLMO2-ATP5E SIK1 TMEM44 UCHL3 LSM11 ADAMTS8 ZNF512B NUDT7 TMEM170A KPNB1 PSTK DPAGT1 FAM168B COA4 DHX40
RPPH1 SNORD12 CRIP2 MIMS1 TRIM16 MIR4469 IVNS1ABP GEMIN7 RAN HDIP1 TTLL4 TKFC SNORD58B GPALPP1 CAAP1 TTLL12 RPS13 LRRC26 DYNC2I1 SLC25A13 PLRG1 MGAT4B TDRD3 DDX59 NT5C3A
AMIGO2 DOP1A ME3 XXYLT1 LINC01600 PPP3CC DDX39A SNX9 MIR4322 FARS2 INSIG1 PPRC1 NFIA ALG11 SNORD34 SCAND1 FLJ42351 CHFR CD55 DDX12P CHP1 B3GNT3 RPL13
